GO term: histone H3K79 methyltransferase activity
Species: Aspergillus nidulans FGSC A4
Database: Gene Ontology annotations
Description: Catalysis of the reaction: S-adenosyl-L-methionine + histone H3 L-lysine (position 79) = S-adenosyl-L-homocysteine + histone H3 N6-methyl-L-lysine (position 79). This reaction is the addition of a methyl group to the lysine residue at position 79 of the histone H3 protein.
Identifier: GO:0031151
Synonyms: histone H3K79 methylase activity; histone lysine N-methyltransferase activity (H3-K79 specific); histone methylase activity (H3-K79 specific); histone methyltransferase activity (H3-K79 specific); histone-H3K79 methyltransferase activity
Parent terms: is a protein-lysine N-methyltransferase activity; is a histone H3 methyltransferase activity
Child terms with annotated genes: histone H3K79 trimethyltransferase activity (1)
Aspect: molecular function
Evidence codes: IBA biological aspect of ancestor; IEA electronic annotation

Genes annotated directly (1):
- dot1 (histone methyltransferase DOT1): enables, IBA; IEA
